FGFR3 (fibroblast growth factor receptor 3)
Homo sapiens, KEA3, prePPI library

Content: binding partners predicted by PrePPI

Interacting proteins (522):
LCP2, NTRK2, CCND2, FES, MAP2K4, PPP2CA, NEBL, RPS6KB2, MAP4K1, SMG7, CSNK1E, HCLS1, HIPK3, LCK, PRKCB, CDK5, VCAM1, CISH, BTK, POU3F3, ABL2, PTPN11, AURKA, MPZL1, ITGA5,
F7, PAK2, AXL, ESR1, FGF8, PAK1, KL, MAPK3, PTK2B, CEP126, ZAP70, PKN1, CHUK, CAV1, FLNA, CAPN1, YWHAQ, STK11, DSCAM, HGS, KSR1, MAPK7, RPS6KA5, DDR1, IGSF10,
FGF3, HNF4A, NTRK3, MET, SOCS6, SH2D3C, DDR2, CCNA2, HSPA4, DAG1, KRT8, VRK3, TRAF2, SH2D3A, PTPRJ, EPHA8, RPS6KA1, IRS1, PARD6B, GNA11, PHKG2, MYC, HIPK2, NDST1, CILP,
SOCS1, ACVR2B, GRB2, NTRK1, RPS6KA3, TAOK1, IRS2, FER, FGFR2, BORA, FGFBP3, SPTA1, IGFBP7, ERBB2, DAPK1, TEK, FGF12, FGR, MATK, RPL8, SORBS3, SMAD3, GUCY2D, LTK, HSP90AB1,
FRMD4B, FN1, NPR1, MFGE8, HSPA8, EGFR, FIBP, HRAS, NIM1K, DAPK3, ACVR1, PRKACA, BRSK2, FGF14, SH2B1, CTSK, STK38L, TNIK, DUSP10, FGF5, EP300, EPHB2, MAPK8IP2, ATP1B1, PKD1,
STK25, FLT1, GSK3A, RBPJ, EPHA3, SLIT1, MAPKAPK5, DIPK1A, GTF3C1, SGK2, MST1R, EPHB4, MAP3K14, STK3, BAG3, EPHA6, SH3RF1, MAPK10, JAK2, PTK2, FGF2, HNRNPL, GRB7, IL12A, HMGB1,
SOCS3, RADIL, SLIT2, LYN, HEPACAM, DOK4, CD8A, CSF1R, CDKN2A, SOS1, MAPK9, CSNK2A2, FGF19, ADRB2, STAT5B, IL6ST, MAP4K3, LAMC3, SNCA, CDK11B, STAT5A, TAOK3, TXK, PRKACB, YES1,
SOX2, SPTAN1, MAP2K2, KDM6B, MAP3K1, MAP3K20, AKT3, ROS1, YWHAE, YWHAG, CCNB1, IKBKB, CAMK2D, JAK3, FGF9, MINK1, GRB10, PTPRS, SGK1, TEC, EPHA1, ITGB2, MAP2K3, LMTK2, FRS3,
GRK1, SHC1, STYK1, STK24, STK26, BCAR1, TAOK2, TRIM28, PKDCC, NCK1, SNX11, FGF11, BMPR1A, CALR, KRAS, PIK3R1, EFNB1, CHEK1, RASA1, IKBKE, HCK, CCDC17, RAF1, MAPK14, PRKAA1,
GAB2, ARAP1, MAPK4, C6orf47, FSCN2, SORBS1, NCK2, FRK, RYK, PRKCA, PARD6A, FLT4, LRRK1, MAPKAPK2, BMP7, CSNK2A3, INSRR, DCC, PRKAR1B, RET, IFNAR1, PRKCE, MOS, TRAF6, TIE1,
LIMK1, MAPK6, NPHS1, SPRED2, MAP2K1, PHKG1, APP, BAIAP2, MAP2K6, TNK2, HMGB2, MAP3K2, CDK2, POMK, FGF10, PDIK1L, ROCK1, PSKH1, FGFR1, DAAM1, STK4, FLT3, NPR2, SOCS2, EPHA4,
ACVR1B, MAP3K4, HHIP, NPTN, PRKCD, ATXN1, BMP2K, HBZ, HSP90AA1, MAPK11, MAPK8, ITGB5, FGF1, FGF7, VEGFA, KDR, TCAP, ERBB3, ROR2, RARA, IGSF8, BMPR2, PDGFB, TP53, LAMC1,
NEK9, ERBB4, CDC37, JUP, SOCS5, PTK6, BLK, MAP2K7, PPP2R1A, PAK3, BRCA1, TGFBR1, ULK1, CDK6, DIPK2B, MAP3K13, TYRO3, NOTCH1, CD40LG, PTK7, ILK, PRKAR2A, ACVR1C, IGF1R, PDPK1,
ALK, FGF17, PILRB, PRLR, IL6R, SLC25A5, SH2B2, IRAK1, IL18, CD4, PIAS1, GUSBP1, CCL2, CRKL, SRPK2, SUMO2, HSPG2, FGFR4, CAMK2A, CDK1, SYK, STAT2, CD8B, FGF6, OTX2,
TMEM231, MAPK1, PDGFRB, FYN, EPHA10, TRIB1, PEX5, RB1, MAP3K5, BRAF, LHX5, ABI1, ABL1, LRRK2, PXN, SLC25A6, IRAK3, FGFR3, FGF4, GRK2, LATS2, CDC42BPA, ARAF, FGF13, CDK9,
AKT2, KLB, GPSM3, ILKAP, SFN, MAST1, FGF18, CDK4, FGF16, MAP3K7, LMTK3, TRIB3, MAP3K12, RIPK1, PYGO2, JAK1, CD28, GRK5, EPHA7, KALRN, STMN4, SPEG, PTPRT, SPRY2, EPHB3,
ATF3, STAT3, SRMS, ITK, TGFBR2, BCR, CAMKK1, DCLK1, PRKCG, FGF21, PKM, FRS2, MUSK, KAZALD1, ALPK3, RPS6KB1, CSK, GNAQ, EPHA2, AR, INPPL1, GRAP, CSNK2A1, ITGB1, CD80,
FGFRL1, CAMK1, CTNNB1, CCN2, PRKCZ, CAMK1G, NUAK2, BMPR1B, SEMA3F, FGFBP1, PAK6, LMTK1, IL31RA, PLK1, PAK4, PRKCI, DVL1, MERTK, CAMKK2, SHC3, PTPN1, YWHAZ, TNK1, PRKD1, MAP4K2,
ANKK1, BMX, VTN, MAP3K6, THBS1, RNF130, KIT, EPHA5, APC, EPHB6, IRAK4, CDK5R1, PTPRF, NDUFS6, CD7, INSR, NRAS, POU3F2, PIK3R3, AKT1, LAMB1, PLS3, IL12B, YWHAB, NGFR,
NLK, MAP3K21, FGF22, EPHB1, MYLK, CDK18, MAP3K3, PAK5, GRB14, MAP3K8, CHGB, ROR1, ADAMTSL1, MARK2, SRC, ABTB2, SHOC2, CEP57, SEMA4C, TYK2, MAP3K11, PTPN2, CCND1, POLA2, FGF20,
STAT1, MAP3K10, MAP3K9, NF2, ACVRL1, NUAK1, DIPK1B, LATS1, PDGFRA, ARRB2, PRKCQ, MAPK8IP1, RPS6KA4, ITGB3, FGF23, CCNE1, DSCAML1, CAMK2G, GSK3B, MAPK8IP3, RIPK2, PARD6G
